early endosome
Aspergillus nidulans FGSC A4, Gene Ontology annotations

A membrane-bounded organelle that receives incoming material from primary endocytic vesicles that have been generated by clathrin-dependent and clathrin-independent endocytosis; vesicles fuse with the early endosome to deliver cargo for sorting into recycling or degradation pathways.

Identifier: GO:0005769
Parent terms: is a endosome
Child terms with annotated genes: early endosome membrane (4)
Aspect: cellular component
Evidence codes: IBA biological aspect of ancestor; IDA direct assay; IEA electronic annotation

Genes annotated directly (9):
- ANIA_04915 (Rab family GTPase rabA): is active in, IBA | located in, IDA PMID:19000168; IDA PMID:20534811; IDA PMID:20876661; IDA PMID:21226815; 1 more
- ANIA_11104 (WASP family protein): located in, IEA
- uncA (kinesin-3 motor protein uncA): located in, IDA PMID:19037104
- ANIA_08710 (putative chitin biosynthesis protein (Chs5)): is active in, IEA
- ANIA_01280 (putative VPS9 domain protein): is active in, IBA
- snx4: is active in, IBA
- ANIA_02288 (bifunctional K:H/Na:H antiporter NHX1): is active in, IBA | located in, IEA
- ANIA_02474 (Rab family GTPase rabX): is active in, IBA
- ANIA_03842 (Rab family GTPase rabB): is active in, IBA | located in, IDA PMID:20534811

Further genes annotated to more specific terms (3):
ANIA_10594, ANIA_03643, akr1
